mmu-miR-703
Mus musculus, DIANA-TarBase v9

Targets supported by HITS-CLIP (5):
- Lars2 (leucyl-tRNA synthetase, mitochondrial)
- Mprip (myosin phosphatase Rho interacting protein)
- Pafah1b2 (platelet-activating factor acetylhydrolase, isoform 1b, subunit 2)
- Tnrc6a (trinucleotide repeat containing 6a)
- Wdr3 (WD repeat domain 3)
